Organism: Drosophila melanogaster
Source: FlyBase phenotype annotations (phenotypic class, or the anatomical structure affected)

Genes whose perturbation gives this phenotype (1):
- br (broad): br<2Bab-2>; br<rbp-2>; br<1> PMID:8150208

Phenotype: maxillary palpus
